Organism: Homo sapiens
Source: Enrichr library DisGeNET
Set type: genes associated with a disease
Resource: https://www.disgenet.org

Genes (9):
EDNRA, PSAT1, MYH8, HSPG2, MYMK, LIFR, GBA1, PHGDH, SF3B4

Gene set: Decrease in jaw opening
